Structure: ABaraa
Species: Caenorhabditis elegans
Database: WormBase anatomy annotations
Description: embryonic cell
Identifier: WBbt:0006031
Parent terms: is a embryonic cell

Genes expressed here (22):
- ceh-16 (Homeobox protein engrailed-like ceh-16): WBPaper00024903
- ceh-43 (Homeobox domain-containing protein;Homeobox protein ceh-43): WBPaper00004947
- cnd-1 (Neurogenic differentiation factor 1): WBPaper00004409; WBPaper00031983
- egl-18 (Putative transcription factor egl-18): WBPaper00004833
- elt-6 (Transcription factor elt-6): WBPaper00004833
- glp-1 (glp-1/Notch intracellular domain): WBPaper00001941
- hcp-3 (Histone H3-like centromeric protein hcp-3): uncertain, WBPaper00005281
- inx-3 (Innexin-3): WBPaper00005835
- mes-3 (Polycomb protein mes-3): WBPaper00005019
- mrg-1 (Mortality factor related protein 1): WBPaper00028985
- nhr-2 (Nuclear hormone receptor family member nhr-2): WBPaper00002779
- pes-1 (Forkhead box protein pes-1): WBPaper00001926
- plp-1 (Transcriptional activator plp-1): WBPaper00032400
- ref-1 (Regulator of fusion ref-1): WBPaper00027000
- scc-1 (Sister chromatid cohesion protein 1): WBPaper00005937
- sdz-33 (F-box associated domain-containing protein sdz-33): WBPaper00024645
- sdz-36 (SKN-1 Dependent Zygotic transcript): WBPaper00024645
- sdz-4 (F-box domain-containing protein): WBPaper00024645
- sun-1 (Sun domain-containing protein 1): WBPaper00006526
- tbx-37 (T-box protein 37): WBPaper00013403
- tbx-38 (T-box protein 38): WBPaper00013403
- unc-40 (Netrin receptor unc-40): WBPaper00002571
